# tyrosine 3-monooxygenase activity (GO:0004511)

Organism: Rattus norvegicus
Source: miEAA, GO Annotations indirect mature

microRNAs (1):
rno-let-7d-5p
